Organism: Mus musculus
Source: miEAA, miRPathDB GO Biological process mature

microRNAs (2):
- mmu-miR-1932
- mmu-miR-450a-5p

microRNA set: regulation of mitotic spindle assembly
